Organism: Homo sapiens
Source: Harmonizome dataset HMDB Metabolites of Enzymes
Set type: metabolite
Association: protein-metabolite associations by manual literature curation
Measurement: association by literature curation

Genes (34):
CPT1A, LIPF, APOC3, CPT2, LIPE, PNLIP, APOE, MOGAT3, P4HB, LPL, APOA5, PNLIPRP1, CES1, CD36, APOB, DGAT1, APOA4, LIPC, CPT1B, MOGAT2, PNLIPRP2, DGAT2, CEL, MOGAT1, PNPLA3,
LIPA, PLB1, MGLL, MTTP, APOA1, LIPG, SLC27A1, CETP, PNPLA4

Set: TG(22:4(7Z,10Z,13Z,16Z)/20:2n6/18:3(9Z,12Z,15Z))
Link: http://www.hmdb.ca/metabolites/HMDB54795
